Organism: Mus musculus
Source: Gene Ontology annotations
Aspect: molecular function
Evidence codes: IEA electronic annotation; ISO sequence orthology

Genes annotated directly (4):
- Slc15a2 (solute carrier family 15 (H+/peptide transporter), member 2): enables, IEA
- Slc15a1: enables, IEA
- Slco3a1 (solute carrier organic anion transporter family, member 3a1): enables, ISO
- Slco1b2 (solute carrier organic anion transporter family, member 1b2): enables, ISO; IEA

Further genes annotated to more specific terms (12):
- Slc25a39 (solute carrier family 25, member 39)
- Abcb10 (ATP-binding cassette, sub-family B member 10)
- Abcb9 (ATP-binding cassette, sub-family B member 9)
- Abcc5 (ATP-binding cassette, sub-family C member 5)
- Slc25a40 (solute carrier family 25, member 40)
- Abcc1 (ATP-binding cassette, sub-family C member 1)
- Abcc4 (ATP-binding cassette, sub-family C member 4)
- Slc13a3 (solute carrier family 13 (sodium-dependent dicarboxylate transporter), member 3)
- Mfsd1 (major facilitator superfamily domain containing 1)
- Slc15a3 (solute carrier family 15, member 3)
- Slc15a4 (solute carrier family 15, member 4)
- Gja1 (gap junction protein, alpha 1)

GO term: oligopeptide transmembrane transporter activity
Enables the transfer of oligopeptides from one side of a membrane to the other. Oligopeptides are molecules that contain a small number (2 to 20) of amino-acid residues connected by peptide linkages.
Identifier: GO:0035673
Parent terms: is a transmembrane transporter activity
Child terms with annotated genes: high-affinity oligopeptide transmembrane transporter activity (1); ABC-type oligopeptide transporter activity (2); tripeptide transmembrane transporter activity (9); dipeptide transmembrane transporter activity (5)
